anion:anion antiporter activity (GO:0015301)
Danio rerio, FishEnrichr library GO Molecular Function 2018

Set type: genes annotated to a Gene Ontology molecular function

Genes (17):
si:ch211-117c9, si:dkey-251i10, slc25a11, slc25a4, slc25a5, slc25a6, slc26a1, slc26a10, slc26a2, slc26a3.1, slc26a4, slc26a5, slc26a6.1, slc26a6l1, slc4a1b, slc4a2a, slc4a2b
